Relations of Saccharomyces cerevisiae CHL1 in curated interaction databases, through Pathway Commons

CHL1 interacts with ABP1 (IntAct/BioGRID) [PMID 19841731]; CCR4 (BioGRID) [PMID 29158339]; MCM2 (BioGRID) [PMID 20980819]; NAB2 (BioGRID) [PMID 19840948]; ORC1 (BioGRID) [PMID 20980819]; ORC2 (BioGRID) [PMID 20980819]; ORC3 (BioGRID) [PMID 20980819]; ORC6 (BioGRID) [PMID 20980819]; SSA2 (IntAct) [PMID 19536198]; SSU72 (BioGRID) [PMID 12704082].